Gene list: Lupus Vasculitis, Central Nervous System
Species: Homo sapiens
Database: Harmonizome dataset HuGE Navigator Gene-Phenotype Associations
Set type: phenotype
Association: gene-phenotype associations by automated GWAS curation
Measurement: genetic association by text-mining

Genes (7):
- BDNF (brain derived neurotrophic factor)
- CD244 (CD244 molecule)
- LMAN1 (lectin, mannose binding 1)
- FCGR2A (Fc gamma receptor IIa)
- TLR4 (toll like receptor 4)
- APOE (apolipoprotein E)
- TNF (tumor necrosis factor)
